Organism: Homo sapiens
Source: ChEA3 tissue library, urinary
Content: genes co-expressed with the factor in samples of this tissue

Co-expressed genes (300):
HES2, SFN, PITX1, RHOV, SMCP, HR, DUX4L7, KRT4, LY6D, NRARP, SLC25A5P4, REEP4, P2RY2, VSNL1, ANXA8L1, KRT15, RPL31P53, ADH7, KRT5, LYPD3, GJB5, PKP1, PRSS12, DUX4L8, ANXA8,
PRYP3, FABP12, RNASEH2CP1, DUX4L20, DUX4L22, DUX4L23, DUX4L24, OTOP3, CT45A10, TRIM29, S100A9, CASP1P2, CYMP, RP11-69L16.6, MICALL1, AC007742.3, ELOCP26, PGLYRP3, ZNF385A, FABP5P7, PACSIN3, DSP, RHOD, RP11-432M8.9, BICD2,
SOX15, PKP3, LGALS7B, DSG3, HS3ST6, MMP28, RP11-347H15.1, PHLDA3, CDY5P, CDY9P, RP11-432M8.17, ZNF750, CYCSP6, NMU, KRT13, RP11-432M8.11, CARD18, RP11-61D1.2, NOTCH1, FOXN1, BARX2, ALOX15B, CAMSAP1, GABRQ, RP11-191A15.1,
CRYBG2, S100A8, KCNK7, FABP5, SLC1A3, RP11-368J22.2, RARG, SPRR2C, AC010677.5, NIBAN2, SACK1C, MSGN1, RP11-432M8.8, NECTIN1, ANXA1, PRICKLE3, RP1-85D24.1, IPPK, H3C4, GM2A, TMEM79, PRY, GBP6, OR7M1P, LGI3,
TRIM49, RPS2P25, AC012078.2, PGBDF, BNC1, CELSR2, CLEC2A, SCGB1A1, TRIM49D2, HK1, CARD17P, GM2AP1, RP11-754I20.1, DBX2, TRIM53AP, H3C11, GPC1, TINCR, FXYD5, SAGE1, RP11-373A6.1, CRABP2, DSC3, CICP19, RP1-20N18.10,
OLFM4, MYBPHL, GPR87, GJB3, CDC42EP1, HSPB1, NHLH2, TRIM49C, CALML3, AC006987.6, TFAP2E, SH3PXD2A, PDLIM1, S100A16, SACK1G, LAD1, KRT16, USH1G, RALGDS, S100A14, ADCY7, PITPNM3, CYSRT1, TKT, DUSP7,
ZNF185, RP11-321E2.13, PLP2, MDGA1, TRIM53CP, RP11-432M8.12, KRT6B, VN1R21P, LIMK2, CNOT12, SERPINB3, CAPNS1P1, HNRNPA1P33, TRAF7, ABTB3, CT45A5, JUP, TRIM51BP, CSTA, GUCY2D, RP11-432M8.13, SULT2B1, GRAMD4P4, PCDHB8, GYS1,
TTLL12, MREG, UBAC1, ALDH3B2, PERP, INPP5D, PGD, PRYP2, GNA15, IRF6, PCDHGB1, PPP1R13L, DDB2, BCL9L, SSU72P6, TNK1, ETV7, CERS3, FXYD6P1, FRMD8, CASP1, POU2AF2, BIK, PRAMEF34P, ZDHHC5,
DAGLA, TRIM48, PLEKHN1, VPS18, IER5, CLCA3P, RP11-48O20.5, GTF3C5, CPA6, RP11-706C16.13, CLTB, TRIM49B, CAPNS2, OTX1, FAT2, ZBTB7B, GIPC1, TBC1D2, TRIM43B, SMARCE1P2, SLC6A9, TBCD, GALNT5, MKNK2, RNPEP,
LAMB3, PGLYRP4, AC006987.4, SLC9A3P2, TMEM63B, NXPH4, EPHA1, JAG2, WNT10A, TP53AIP1, RP11-554D14.4, MALL, HEBP2, RPS6KA4, TRIM51G, ADAMTSL5, CENPW, RP13-362E11.3, AC004951.5, PI4K2A, EN1, ARHGEF37, DQX1, FXYD3, ARHGEF19,
RP13-177J6.1, RP13-177J6.2, PRAMEF12, HCG4, PTGFRN, C22orf23, MTA2, TMEM253, RIPK3, INPP1, FUT3, SACK1H, CD82, MBD3L2, RP13-128O4.3, BAIAP2L1, B4GALT2, DTX2, KRT19, IGSF3, RIN1, MBD3L3, NCK2, SPESP1, PGM2,
PRAMEF2, PRAMEF8, SMARCD2, IGFL1P1, IRX5, ULBP2, LHX5, CLDN7, PLCB3, DEFB126, OR4A1P, CTC-830E23.1, DUOX1, CDC42BPG, KEAP1, ADA, RP11-152F13.13, RP11-343B22.2, RP11-321E2.10, TTC22, WDR5, MFN2, SYTL1, TSPO, DIP2B

Transcription factor: FOXL2 (forkhead box L2)
